Gene signatures from one study
Organism: Homo sapiens
Source: MSigDB 2026.2.Hs, chemical and genetic perturbations
Publication: Su AI et al., PMID 11904358
Datasets: GSE96

High-throughput gene expression profiling has become an important tool for investigating transcriptional activity in a variety of biological samples. To date, the vast majority of these experiments have focused on specific biological processes and perturbations. Here, we have generated and analyzed gene expression from a set of samples spanning a broad range of biological conditions. Specifically, we profiled gene expression from 91 human and mouse samples across a diverse array of tissues, organs, and cell lines. Because these samples predominantly come from the normal physiological state in the human and mouse, this dataset represents a preliminary, but substantial, description of the normal mammalian transcriptome. We have used this dataset to illustrate methods of mining these data, and to reveal insights into molecular and physiological gene function, mechanisms of transcriptional regulation, disease etiology, and comparative genomics. Finally, to allow the scientific community to use this resource, we have built a free and publicly accessible website (http://expression.gnf.org) that integrates data visualization and curation of current gene annotations.

SU_KIDNEY
Genes up-regulated specifically in human kidney tissue. Source: Table 1S: Max Tissue=Kidney.
15 genes: AQP2, CLCN5, CUBN, ENPEP, FMO1, HES2, HNF1B, KCNJ1, KL, POU3F4, SLC12A1, SLC17A1, SLC22A2, SLC6A12, XPNPEP2

SU_LIVER
Genes up-regulated specifically in human liver tissue. Source: Table 1S: Max Tissue=Liver.
57 genes: AFM, AKR1C4, APCS, APOB, APOF, ARG1, ARID1A, C4BPB, C8A, C9, CCL16, CFHR1, CFHR2, CFHR4, CPN1, CPN2, CPS1, CRP, CRYGA, CTH, CYP1A2, CYP3A7, CYP4F11, DDT, DHODH, EXOC6B, F12, F9, FMO3, GALK1, GCGR, GCKR, GPT, HABP2, HAO1, IGFALS, ITIH2, LECT2, LIPC, LPA, LRRC37A, MASP2, MBL2, RDH16, RXRA, SAA4, SEC14L2, SERPINC1, SERPIND1, SLC22A1, SLC25A13, SLC25A20, SLC6A12, SPP2, TAT, TFR2, UGT2B4

SU_PANCREAS
Genes up-regulated specifically in human pancreas. Source: Table 1S: Max Tissue=Pancreas.
50 genes: CELP, EPB41, ALMS1, S100A13, XPA, HAS1, FOXH1, FSHR, NCR2, PRDM1, IAPP, MEP1A, GCG, YTHDC1, STX11, TRAC, EXOC6B, ZBTB25, ERCC2, SERPINI2, CEP152, PAK3, TCL1B, GNRH2, PNLIPRP1, CPA2, ERC2-IT1, ANGEL1, CMKLR2, CCL27, PDE5A, IL10, CTRL, RETREG1, KCND1, RANBP6, PNLIPRP2, IFNA6, ABCD1, LEFTY1, CTRC, ABCB10, PRSS3P3, SEL1L, RUNX2, PML, ARHGEF15, QTGAL, BRAP, PAX2

SU_PLACENTA
Genes up-regulated specifically in human placenta. Source: Table 1S: Max Tissue=Placenta.
31 genes: PHLDA2, FLT1, ENDOU, GCM1, ACVR2B, PSG6, DLX5, GALE, CPT1B, PDPN, ETV3, GPC1-AS1, GJA5, HMGB3P30, TLX2, MAGEA10, HOXB3, ATF6B, EGFR, PAPPA2, SERPINB2, KISS1, CYP19A1, INSL4, ADAM12, MSX2, HMGB3, VGLL1, EMX1, PLXNA3, SLC16A5

SU_SALIVARY_GLAND
Genes up-regulated specifically in human salivary gland tissue. Source: Table 1S: Max Tissue=Salivary.
15 genes: FRMPD4, ICAM1, APAF1, AFDN-DT, GPR12, LINC01565, CST5, PRH1, CA6, AGFG2, SLC28A1, ELF5, SCGB2A2, FOXI1, SRRT

SU_TESTIS
Genes up-regulated specifically in human testis tissue. Source: Table 1S: Max Tissue=Testis.
80 genes: ABCB6, ACRV1, ADAM2, ART3, AURKA, BRAF, BRD1, BRDT, BUB1, BUB1B, CAMP, CCNB1, CCNB2, CCT6B, CDK1, CDKN3, CLTCL1, COIL, CYLC2, DAZL, DBF4, DCAF1, EPPIN, EZH2, GAGE1, GK, GK2, GPR135, GRK4, HMMR, HSF2BP, IDE, IFT38, IRGC, ITCH, KIF2C, MLF1, MLLT10, MTOR, NCAPH, NEK2, NF2, NUP155, NXT2, OIP5, PALS2, PHKG2, PIWIL1, PMS1, PPFIA1, PPP1R2C, PRAME, PRKAR2A, PSMG1, RAD17, RASSF1, RBMXL2, RFC4, RFPL3S, RPL39L, SFMBT1, SMCP, SOCS7, SOX5, SPATA31A7, SSX2, STAM2, SYCP1, SYCP2, TEKT2, TLE4, TMF1, TOPBP1, TSPY1, TTK, TTLL5, TULP2, ZNF165, ZNRF4, ZPBP

SU_THYMUS
Genes up-regulated specifically in human thymus. Source: Table 1S: Max Tissue=Thymus.
21 genes: TRAF3IP3, ITK, ETS1, HERC2P3, STK17A, IRF4, MYB, CCR9, MMP12, ADAMDEC1, SH2D1A, PIK3CD, CYTIP, NCK2, IRF8, CD1E, SLAMF1, RHOH, CD1B, GNA13, PAX1
